Phenotype: Abnormal serum bile acid concentration
Species: Homo sapiens
Database: Human Phenotype Ontology gene annotations
Description: A deviation from the normal concentration of serum bile acid concentration.
Identifier: HP:0030984
Parent terms: is a Abnormal circulating monocarboxylic acid concentration
Child terms with annotated genes: Increased serum bile acid concentration (26); Decreased serum bile acid concentration (2)

Genes with this phenotype in their diseases (1):
- AKR1D1 (aldo-keto reductase family 1 member D1): Congenital bile acid synthesis defect type 2 (ORPHA:79303, frequent)

Further genes annotated to more specific terms (28):
- SLC2A2 (solute carrier family 2 member 2)
- ABCB11 (ATP binding cassette subfamily B member 11)
- VPS33B (VPS33B late endosome and lysosome associated)
- TJP2 (tight junction protein 2)
- UNC45A (unc-45 myosin chaperone A)
- AP1B1 (adaptor related protein complex 1 subunit beta 1)
- SBDS (SBDS ribosome maturation factor)
- PKHD1 (PKHD1 ciliary IPT domain containing fibrocystin/polyductin)
- WDR83OS (WD repeat domain 83 opposite strand)
- MYO5B (myosin VB)
- KIF12 (kinesin family member 12)
- ATP8B1 (ATPase phospholipid transporting 8B1)
- TALDO1 (transaldolase 1)
- SEMA7A (semaphorin 7A (JohnMiltonHagen blood group))
- DNAJC21 (DnaJ heat shock protein family (Hsp40) member C21)
- NR1H4 (nuclear receptor subfamily 1 group H member 4)
- EFL1 (elongation factor like GTPase 1)
- VPS50 (VPS50 subunit of EARP/GARPII complex)
- PSKH1 (protein serine kinase H1)
- CCDC47 (coiled-coil domain containing 47)
- MPV17 (mitochondrial inner membrane protein MPV17)
- SLC51B (SLC51 subunit beta)
- ABCD3 (ATP binding cassette subfamily D member 3)
- ABCB4 (ATP binding cassette subfamily B member 4)
- SLC25A13 (solute carrier family 25 member 13)
- SLC10A1 (solute carrier family 10 member 1)
- AMACR (alpha-methylacyl-CoA racemase)
- DZIP1L (DAZ interacting zinc finger protein 1 like)
